# MAP kinase kinase kinase activity

Organism: Gallus gallus
Source: Gene Ontology annotations
Aspect: molecular function
Evidence codes: IBA biological aspect of ancestor; IEA electronic annotation; ISS sequence or structural similarity

Catalysis of the phosphorylation and activation of a MAP kinase kinase; each MAP kinase kinase can be phosphorylated by any of several MAP kinase kinase kinases.

Genes annotated directly (6):
- BRAF (B-Raf proto-oncogene, serine/threonine kinase): enables, IBA
- MAP3K15 (mitogen-activated protein kinase kinase kinase 15): enables, IEA; IBA
- MAP3K5 (mitogen-activated protein kinase kinase kinase 5): enables, IEA; IBA
- MAP3K6 (mitogen-activated protein kinase kinase kinase 6): enables, IEA; IBA
- MOS (v-mos Moloney murine sarcoma viral oncogene homolog): enables, ISS
- RAF1 (Raf-1 proto-oncogene, serine/threonine kinase): enables, IBA; IEA

Genes annotated directly: enables, IEA (11):
- MAP3K8 (mitogen-activated protein kinase kinase kinase 8)
- MAP3K7 (mitogen-activated protein kinase kinase kinase 7)
- MAP3K13 (mitogen-activated protein kinase kinase kinase 13)
- MAP3K9 (mitogen-activated protein kinase kinase kinase 9)
- MAP3K12 (mitogen-activated protein kinase kinase kinase 12)
- MAP3K4 (mitogen-activated protein kinase kinase kinase 4)
- MAP3K20 (mitogen-activated protein kinase kinase kinase 20)
- MAP3K14 (mitogen-activated protein kinase kinase kinase 14)
- MLK4 (mixed lineage kinase 4)
- LRRK2 (leucine rich repeat kinase 2)
- MAP3K1 (mitogen-activated protein kinase kinase kinase 1)

Identifier: GO:0004709
Synonyms: MAPK/ERK kinase kinase activity; MEKK activity
Parent terms: is a protein serine/threonine kinase activity
Child terms with annotated genes: JUN kinase kinase kinase activity (3)
